Organism: Homo sapiens
Source: miEAA, miRTarBase mature

microRNAs (24):
hsa-miR-1306-5p, hsa-miR-155-5p, hsa-miR-16-5p, hsa-miR-184, hsa-miR-1910-3p, hsa-miR-2682-5p, hsa-miR-298, hsa-miR-30a-5p, hsa-miR-3130-3p, hsa-miR-335-5p, hsa-miR-34b-5p, hsa-miR-449c-5p, hsa-miR-4685-5p, hsa-miR-500a-3p, hsa-miR-6069, hsa-miR-6084, hsa-miR-6511a-5p, hsa-miR-6804-3p, hsa-miR-6808-5p, hsa-miR-6837-5p, hsa-miR-6893-5p, hsa-miR-7-5p, hsa-miR-8066, hsa-miR-940

microRNA set: TNFAIP2
